Organism: Homo sapiens
Source: Enrichr library DisGeNET
Set type: genes associated with a disease
Resource: https://www.disgenet.org

Genes (36):
PMAIP1 ADH1B MDM4 IL1A BCL2 GSTM1 DSP MGMT ADH5 RRM2B TP73 BBC3 GSTP1 ARHGAP24 ATR PIK3CA TUBB3 ZNF248 ERCC1 GSTM3 WIF1 CDKN2A EGFR PEG3 MCL1
ALDH2 TP53 DKK1 NEIL2 SIAH1 MIR122 ADH1C IL10 NAT2 MDM2 KRAS

Gene list: Malignant neoplasm of oropharynx
